Set: Nanoparticle mediated activation of receptor signaling
Species: Homo sapiens
Database: Harmonizome dataset WikiPathways Pathways 2024
Link: https://www.wikipathways.org/pathways/WP2643.html
Set type: pathway
Association: protein-pathway associations from curated pathways
Measurement: association by literature curation

Genes (28):
MAPK8, MAP2K1, TLN1, MAPK13, AREG, NRAS, SRC, FN1, MAPK12, AKT3, MAPK11, PXN, ITGB1, MAPK9, COL1A1, MAP2K2, MAPK1, KRAS, PIK3CD, SOS1, HRAS, ITGA1, MAPK14, PTK2, EGFR,
MAPK10, RAF1, GRB2
